SCRT2 (scratch family transcriptional repressor 2)
Homo sapiens, ChEA3 tissue library, endocrine glands

Content: genes co-expressed with the factor in samples of this tissue

Co-expressed genes (300):
EIF4E1B, ATP1A3, AKAIN1, ACTL6B, TRIM43CP, SLC6A17, CACNG7, SNAP25, CDSN, UNC13A, CEMIP, PRB4, RP11-314N2.2, TMTC1, SCRT1, FABP5, CA10, CDK5R2, SCG3, NMNAT2, LHFPL4, IGLON5, CXCL12, HMGCLL1, PTPRN,
BMP5, CYP1A1, DHRS2, ENC1, PTPRT, CTD-2105E13.6, GUCY1B2, CCDC92B, LRFN2, HAPLN2, ATP2B2, AP3B2, EFEMP1, SYT4, HTR1F, MMP9, TSHB, GDAP1L1, CCK, SHISAL1, OLFM1, INA, PCDHGB4, AC010731.4, PLA2G3,
RP11-752G15.4, CPLX2, RNF213, AC026369.1, ST8SIA5, CYP26B1, IGLV11-55, NR2F2, KCNA3, XKR7, GPR42, SAMD14, PAX9, EMILIN2, TPSD1, ZNF503, POPDC2, SIGLEC5, NPPB, LGI2, TRPV6, TMEM273, CFB, GRP, PTHLH,
PCDHA13, CHGA, ETS2, KIF26B, AC079395.1, MARCHF4, DIRAS1, RAB6D, MAPT, PCDHA11, PABPC1L2B, ATP10D, THSD7A, RIIAD1, GPR158, SPSB1, APLP1, GBP3, KREMEN2, PDE11A, IGKV2OR2-10, FMN2, GADD45A, FIMP1, RALB,
EDN2, AC018892.9, CHRNB2, AQP3, CYCSP6, VASH2, PARP1, PHF21B, TRIM8, GABRA5, FLRT3, SYP, NPHS1, MYRIP, KIF5A, CRIM1, SCAMP5, MCC, CH17-140K24.5, GDF3, FBXO2, PCDHGB2, GRIN1, DLGAP3, NCAM2,
CHRNA4, CADM4, PARD3B, MAFB, SYN1, FABP5P7, PDLIM1, MGAT5, ZNF862, IGLVI-56, CPLX1, PRKCG, NEFH, AC008268.2, C11orf91, EFNB1, CAPN2, STARD4, RP11-736N17.9, SPTBN4, ALOX12B, SLC37A3, PTGS1, RAB19, MAPK8IP2,
EFNB3, NUAK1, KCNS2, FBXL16, DSG2, RP11-476I15.6, RP11-94D20.1, CKMT1B, TMEM151B, RGS4, RAP1GAP2, RP11-63E5.1, CRIPTOP7, RP11-554D14.2, KCNH2, MEGF8, CKMT1A, NCF2, FAIM2, IL4R, SYK, SLC25A36P1, KANSL1L, LYPD6B, ADGRG6,
PTMS, FOXL2, KCNIP3, NAPB, TSPAN2, PAQR4, GFRA1, MAGEE1, SLC35G1, PRB2, TCN1, DAXX, SCMH1, RAB17, PAX1, YAP1P1, RELL2, SEPTIN9, PRKAA2, PTGES, DCLK3, ROR1, AC079325.6, ACE, TRPC7,
LRRC3C, RAB6C, CISD1, HCN2, ITGB6, HSPB8, NAP1L2, RP11-1021O19.2, LRRC4B, RP11-728K20.1, RAB11FIP5, IPMK, FILIP1L, ZNF664, TMEM121B, SLC35F6, SV2A, PPP1R3B, HTR7, DNMBP, SEMA7A, SOCS2, CLIP3, NCKIPSD, SYT5,
XXBAC-BPG116M5.17, PVALB, KCNJ16, PEX5L, APBA1, FFAR3, MFN2, CDH23, VMO1, ASPHD1, CACNA1B, RP11-1223D19.5, NTM, POU4F1, ITGAV, KRT18P34, AC138969.4, RAB39A, RP11-219H23.2, KIF3C, SERPINE1, KIF13B, KCND3, TAL2, SERPINB11,
ANGPT2, SYNPO, NMD3P1, HSFX1, SLC4A3, SYNGR3, PGM1, SLC39A6, MAF, GPR162, RASAL1, SLC4A2, RP11-456N14.6, CTD-2135J3.4, COL6A6, NLGN4X, ARHGEF37, EPGN, LRRC4, OLFM2, CD40, TEAD2, SLC7A8, YPEL2, TMPOP1,
GATA3, CYFIP2, RPL30P7, GRIK5, OXTR, RP11-361F15.5, TCEAL6, MACIR, COL5A3, DEFB4B, GAD1, AC112229.1, SLC31A2, MAPRE3, RASGRP1, MAGEB17, YPEL5, NRXN3, TMEM74B, TNIP1, ANKRD52, TCEAL2, LRRC8A, PACS1, RPL31P57
